# GSK312879

Organism: Homo sapiens
Source: Probes & Drugs

Targets (12):
- AKT1 (AKT serine/threonine kinase 1): inhibitor; biochemical pActivity 5.79
- BMPR1A (bone morphogenetic protein receptor type 1A): inhibitor; biochemical pActivity 6.08
- BRAF (B-Raf proto-oncogene, serine/threonine kinase): inhibitor
- CAMK4 (calcium/calmodulin dependent protein kinase IV): inhibitor; biochemical pActivity 5.74
- EGFR (epidermal growth factor receptor): inhibitor; biochemical pActivity 5.64
- ERBB2 (erb-b2 receptor tyrosine kinase 2): inhibitor
- ERBB4 (erb-b2 receptor tyrosine kinase 4): inhibitor
- ILK (integrin linked kinase): inhibitor; biochemical pActivity 5.71
- OPA1 (OPA1 mitochondrial dynamin like GTPase): inhibitor; biochemical pActivity 6.94
- PIK3C3 (phosphatidylinositol 3-kinase catalytic subunit type 3): inhibitor; biochemical pActivity 5.97
- PKMYT1 (protein kinase, membrane associated tyrosine/threonine 1): biochemical pActivity 4.83; cellular pActivity 5.63
- STK36 (serine/threonine kinase 36): inhibitor
